LCORL (ligand dependent nuclear receptor corepressor like)
Homo sapiens, ChEA3 tissue library, lung

Content: genes co-expressed with the factor in samples of this tissue

Co-expressed genes (300):
ZNF718, ERCC6L2, STPG4, ZNF141, ANAPC10, CEP295, USP45, NOTCH2NLA, THOC2, MCPH1, CREB1, GUSBP1, BARD1, MNAT1, BDP1, LIN54, WRN, KCNJ13, ZCCHC7, CCDC15, SRFBP1, RP11-504P24.3, ZNF138, FIRRM, LRIF1,
CEP128, ZNF417, MDP1, USP37, ZNF678, CCDC18, SCFD1, RIF1, ZNF782, POMK, MTERF1, HIBCH, COA1, TEX10, LINC00431, LCOR, TSTD3P, DNAH14, ZNF451, MRPS30, GCFC2, RBM4B, ZNF695, CWF19L2, H2AZ1,
HMGB1, SRBD1, SMARCAD1, GPATCH2L, DCUN1D4, ATF2, PPAT, POC5, SLC71A3P, ZNF805, NCOR1, TDP1, MAD2L1, FRYL, SLC25A51, TRMT5, RBM12B, WWOX, ARMH4, MRPL39, DGUOK, ARMCX5, ZNF81, CEP152, TRMT44,
TUNAR, ZNF586, VRK1, EMSY, USP10, STX17, EEF1E1, ALG10, ZNF254, DCP2, ARHGAP11B, NIFK, RP11-1264N5.1, CHM, ZNF594, ZNF544, BRCA2, FOXN2, CH17-472G23.2, APLF, MRPL19, DCAF16, ZNF559-ZNF177, EXOSC4, TGS1,
ZNF749, EDRF1, RP11-33B1.1, NDUFAF6, DNAJC2, ZNF596, ZNF28, ZNF195, FIP1L1, MGA, CENPK, ALG13, DDX10, ERI1, PGM2, EXOSC3, ZFP37, LL22NC03-80A10.6, FAM133B, ZNF571, RLIG1, MKLN1, MRPS18C, AFG2A, SNRNP27,
HELLS, AC027612.6, ZNF140, RCHY1, MIS18BP1, HBS1L, PSMD12, DNAAF2, NUP35, KIAA1586, CENPC, PDS5B, ERVK3-1, SLF1, ZNF627, TBC1D31, KIF27, MRPS14, PSMG4, HELZ, N4BP2, NDUFV2P1, OBI1, EXOSC9, THUMPD2,
FRG1HP, EIF2B2, MAD2L1BP, CENPL, ZNF92, ZNF221, ORC5, SLIRP, NBPF1, CASP8AP2, CEP85, GDAP2, FBXL4, EXOSC2, NAA25, DUSP12, TGDS, ORC2, KNTC1, WDR89, ZZZ3, ANKRD36, PRPF40A, KNL1, TATDN1,
SBNO1, NANP, CEP162, NDUFAF5, ITGB3BP, PTBP2, RFC2, PSMA3, CKS2, ASF1A, VPS37A, HYLS1, ST20-MTHFS, RP11-849H4.2, ZNF267, CEP350, CDKL3, ZNF280C, ZNF415, NGDN, HNRNPC, INTS4, ERCC8, TOMM5, C3orf38,
INIP, TEX30, SPICE1, TXNDC9, NEMF, MRPS31, NDUFV2, ZBTB35, CCDC138, SSBP1, INVS, ZNF460, ZNF776, ZCCHC4, CEP57, PIBF1, ZFP90, PSPC1, ZNF407, KRABD2, NUDCD2, MTBP, RBM41, CISD2, ZMYM5,
ZNF510, CCDC66, GRPEL1, POLR1HASP, ANKRD36B, WDR33, SMYD3, RSF1, ZNF441, CEP97, C5orf34, CENPN, ARMC8, FANCL, DCAF13, MAGOHB, NUSAP1, RBM15, C8orf33, ZNF8-ERVK3-1, ULK4, SEPTIN7, CACYBP, AASDH, RP3-449O17.1,
GS1-124K5.2, DUXAP9, PGGT1B, C14orf119, ZNF529, PRIM2, CACNB2, SKA3, CMC2, ACYP1, EED, STAG1, SUV39H2, OTUD6B, KIF20B, ZNF107, CYCS, TRIP11, LRR1, SYNJ2BP-COX16, PDK1, RPF2, RP11-260N14.1, UBE2C, RP11-104G3.2,
ZNF816, GARNL3, BORA, TEFM, HDAC8, G2E3, RNF2, BMS1P2, NOL11, RPE, ZBED6, NDUFAF4, SNW1, NDC80, NCAPG, INTS8, ARK2N, ESCO1, SLC25A53, ZBED8L, ISCA2, NOL10, UTP11, ZNF615, RFC1
